# ERYTHROMYCIN

Organism: Homo sapiens
Source: Probes & Drugs

Targets (12):
- ABCB1 (ATP binding cassette subfamily B member 1): biochemical pActivity 4.37; cellular pActivity 4.42
- ABCB1A: cellular pActivity 4.37
- ALB (albumin): biochemical pActivity 4.92
- AMPC: biochemical pActivity 5.7
- AOX1 (aldehyde oxidase 1): biochemical pActivity 4.01
- CNR1 (cannabinoid receptor 1): biochemical pActivity 5.12
- CYP1B1 (cytochrome P450 family 1 subfamily B member 1): biochemical pActivity 4.4
- CYP3A4 (cytochrome P450 family 3 subfamily A member 4): biochemical pActivity 5.72
- HTR2A (5-hydroxytryptamine receptor 2A): biochemical pActivity 5.5
- KCNH2 (potassium voltage-gated channel subfamily H member 2): inhibitor; biochemical pActivity 4.41; cellular pActivity 7.41
- MLNR (motilin receptor): agonist; biochemical pActivity 6.0; cellular pActivity 6.75
- PTGS1 (prostaglandin-endoperoxide synthase 1): biochemical pActivity 5.42
